Organism: Mus musculus
Source: miEAA, miRTarBase mature

microRNAs (2):
- mmu-miR-541-5p
- mmu-miR-7b-5p

microRNA set: Cox6a1
